Cell type: Stromal Cell, spleen
Species: Homo sapiens
Database: Human Reference Atlas ASCT+B tables
Located in: Sheathed capillary of spleen
Organ: spleen
References: https://doi.org/10.1007/s00418-013-1172-z; https://doi.org/10.1111/j.1365-2559.1986.tb02482.x; https://doi.org/10.1111/j.1365-2559.1985.tb02841.x

Protein markers (3):
CD105+, CD169+, CD90+
